Organism: Danio rerio
Source: Alliance of Genome Resources disease annotations
Evidence codes: IEA electronic annotation

Associated genes (1):
- mcm9 (minichromosome maintenance 9 homologous recombination repair factor): implicated via orthology, IEA based on MCM9 (Hsa)

Disease: ovarian dysgenesis 4
A 46 XX gonadal dysgenesis that has material basis in homozygous mutation in the MCM9 gene on chromosome 6q22.
Identifier: DOID:0080496
Synonyms: 46,XX OVARIAN DYSGENESIS-SHORT STATURE SYNDROME; ODG4
Parent terms: is a autosomal recessive disease; is a 46 XX gonadal dysgenesis
